Gene list: HS939T SKIN
Species: Homo sapiens
Database: Enrichr library Cancer Cell Line Encyclopedia
Set type: genes highly expressed in a cancer cell line relative to other lines
Resource: https://portals.broadinstitute.org/ccle/home

Genes (80):
ABCD1 ANKS1A APOD ARHGEF11 ART3 BAIAP2L2 BIN3-IT1 C10orf90 CCL18 CDH19 CHL1 CLRN1 COL5A3 CSPG4 CTSK CYGB DCT DNAI3 EDNRB EGR3 EXTL1 FAM167B FAM47B FLT1 GAL3ST4
GAS7 GPR155 H1-9P HCCAT5 INPP5F ITGB3 ITIH5 KIF6 KRT27 LINC00327 LINC00518 LINC00520 LOC100506267 LOC285000 LOC641518 LOXL3 MC1R MDGA2 MELTF MFSD12 MGAM MLANA MMP17 MMP8 NGFR
PAX3 PFKFB4 PKNOX2 PLP1 PLXNB3 PMEL PMP2 POPDC1 ROPN1 RXRG S100A1 S100B SCUBE2 SGCD SHC4 SHROOM4 SLAMF9 SOX10 SOX5 SOX8 ST8SIA1 TBC1D16 TMEM171 TRBV25-1 TRIM48
TRIM51 TRIM63 TRPV4 TYR UCN2
